# TFAP2A (transcription factor AP-2 alpha)

Organism: Homo sapiens
Source: ChEA3 tissue library, endocrine glands
Content: genes co-expressed with the factor in samples of this tissue

Co-expressed genes (300):
NKX3-2, ZIC2, NKX2-5, RP11-356M20.1, GALNT14, SLC17A3, MGAT5B, PAX2, TRNP1, SERTAD4, ELFN2, NIBAN1, UBASH3B, RP11-381E24.1, RRAS2, BCO1, KRT81, GBX2, RP11-564D11.3, IRAK1, HNF1B, WNT7B, WNT10B, LBR, UCK2,
AC013444.1, HAVCR1, SLC7A5, AC125634.1, PLEC, NYX, ZNF488, SKA3, BTBD16, CEP55, PKN3, RAD54B, RHBDL3, WWTR1, MYH16, ALPK2, PKM, POLR3G, ARL4C, FOSL1, LMNB2, MCM4, LY6K, NCAPD2, MKI67,
RP11-49I11.2, RP5-903E17.2, ARSL, EXT1, TCF19, ZWINT, RP11-805F19.4, CYP2J2, KIF11, RP4-576H24.4, TAS2R2, RP13-644M16.5, CPNE7, LRRN4, SMC4, CTB-60B18.15, S100A16, B4GALNT1, CNN2P1, NCAPH, TMPO, KCNMA1, ANLN, SACK1D, PARP1P1,
HNF4G, SAPCD2, ADAMTS3, MYBL2, NOLC1, NEK6, JPT2, NCEH1, OSCAR, CH17-296N19.1, PTDSS1, TM4SF18, INTS8, MTFR2, ARHGAP11A, SIRPD, LAMB3, ENO1, SHCBP1, ECT2, NUP188, TUBA1C, TFDP1, RP11-146E13.5, KPNB1,
RTL3, LOXL2, CCNA2, PKHD1, ANKRD33B, ALX4, SIRPB1, KIF18B, TM4SF19-DYNLT2B, PTPN14, FOXM1, COTL1, MPZL1, KIFC1, RP11-49I11.3, DHFR, GNRHR2P1, HKDC1, ACTL8, SNX18P7, S1PR5, NUS1P2, PLK2, DDX21, TUBB,
CSE1L, GPR45, PHF19, ABCA12, POP1, RACGAP1, TACC3, FANCI, CALB2, SP140, SLC20A1, FLG, BNC1, HDGF, PRKCE, PAICS, ERCC2, RP11-1166P10.1, CGB8, TNFRSF11A, CTD-2135J3.4, TOR4A, RP11-318K12.1, NCAPG, TGS1,
UGT2B7, C12orf75, ARMC1, OR1F1, RP11-697E2.6, FLNA, SLC7A1, MSANTD3, RGS20, RP4-576H24.2, CDCA8, FJX1, TPX2, RRS1, FEN1, IGSF23, WNT5B, MCMBP, INCENP, SLCO1B1, NTN1, CPA6, RIPK2, TRPV4, CAMP,
CNIH2, BOP1, TYMS, CIMIP2C, ESPL1, PRKDC, GINS1, HJURP, MTHFD2, KAAG1, CHST3, GPR87, RP11-729L2.2, RP11-195C7.3, IARS1, CHD1L, CAD, F12, CATSPERQ, POPDC3, CCT3, APOBEC3B, HNRNPF, EPRS1, LMNB1,
CDCA5, SLC1A5, TOP2A, CDKN2A, METAP1, GGH, NBN, KIF14, AC005077.14, GOLGA8UP, LFNG, NLGN1, SHC1, RP11-815J4.7, RAD21, PADI3, USP43, PABPC1, KIF4A, SRPK1, UHRF1, KIF20A, RP13-644M16.1, LRRC20, MCM6,
FAM81A, MTDH, RP11-101E3.5, PLEKHA6, FOXA1, RAI14, DPF3, WDR5, PLK1, HSPA8, FOXF2, PSMD2, HGH1, C18orf54, DARS2, SLCO1B3, KRT85, CES1P2, DHX9, HABP2, TMED10P1, CPNE3, CARM1, TIMELESS, RAD51AP1,
NPM1, TAF5L, VARS1, CDCA7, AC243687.1, ERLN, B3GALT5, SGK2, ANAPC1, NNMT, CEMIP2, LL0XNC01-240C2.1, SMC3, CBX2, CSPG5, PSMD3, ASPM, NCAPD3, MCM2, CACYBP, G3BP1, KIF23, IPO4, NECTIN1, ASIC1,
DNMT1, TMEM250, CENPF, HSP90AA1, CHRAC1, CACNA2D4, TFAM, RPS2, DHFRP1, MGLL, AIDA, RP11-989E6.13, CDCA4, PLEKHA3P1, MMP17, FIGNL1, RUMY3, RCC2, SLCO4A1, ADISSP, OR1F2P, SLCO1B7, NUCLEOLIN, MYC, LL0XNC01-116E7.1
